pentose-phosphate shunt
Macaca mulatta, Gene Ontology annotations

The metabolic process in which glucose-6-phosphate is oxidized to form carbon dioxide (CO2) and ribulose 5-phosphate, coupled to reduction of NADP+ to NADPH; ribulose 5-P then enters a series of reactions that can yield biosynthetic precursors (ribose-5-phosphate and erythrose-4-phosphate) and glycolytic intermediates (fructose-6-phosphate and glyceraldehyde-3-phosphate).

Identifier: GO:0006098
Synonyms: hexose monophosphate pathway; pentose phosphate pathway; pentose phosphate shunt; pentose-phosphate pathway
Parent terms: is a NADPH regeneration; is a glucose 6-phosphate metabolic process
Child terms with annotated genes: pentose-phosphate shunt, oxidative branch (4); pentose-phosphate shunt, non-oxidative branch (5)
Aspect: biological process
Evidence codes: IBA biological aspect of ancestor; IEA electronic annotation

Genes annotated directly (1):
- IDNK (IDNK gluconokinase): involved in, IBA

Genes annotated directly: involved in, IEA (11):
- PRPS2 (phosphoribosyl pyrophosphate synthetase 2)
- RPE (ribulose-5-phosphate-3-epimerase)
- RPIA (ribose 5-phosphate isomerase A)
- SHPK (sedoheptulokinase)
- G6PD (glucose-6-phosphate dehydrogenase)
- RBKS (ribokinase)
- TKT (transketolase)
- TALDO1 (transaldolase 1)
- PGD (phosphogluconate dehydrogenase)
- H6PD (hexose-6-phosphate dehydrogenase/glucose 1-dehydrogenase)
- PGLS (6-phosphogluconolactonase)
